Disease: Sciatic Neuropathy
Species: Homo sapiens
Database: DisGeNET, all sources
UMLS: C0149940
Class: Disease or Syndrome

Score 0.3 or more (4):
- CALCA (calcitonin related polypeptide alpha)
- RARA (retinoic acid receptor alpha)
- RARB (retinoic acid receptor beta)
- RXRA (retinoid X receptor alpha)

Score 0.1 to 0.3 (109):
- CCL2 (C-C motif chemokine ligand 2)
- AGT (angiotensinogen)
- APOA1 (apolipoprotein A1)
- APOE (apolipoprotein E)
- FAS (Fas cell surface death receptor)
- BDKRB1 (bradykinin receptor B1)
- BDKRB2 (bradykinin receptor B2)
- BDNF (brain derived neurotrophic factor)
- C3 (complement C3)
- CACNA1D (calcium voltage-gated channel subunit alpha1 D)
- CAPN1 (calpain 1)
- CAPN2 (calpain 2)
- CASP3 (caspase 3)
- CASP7 (caspase 7)
- CASP8 (caspase 8)
- CAT (catalase)
- CAV1 (caveolin 1)
- CDKN1B (cyclin dependent kinase inhibitor 1B)
- CNR2 (cannabinoid receptor 2)
- CREB1 (cAMP responsive element binding protein 1)
- CRH (corticotropin releasing hormone)
- CX3CR1 (C-X3-C motif chemokine receptor 1)
- CYP11A1 (cytochrome P450 family 11 subfamily A member 1)
- CYP17A1 (cytochrome P450 family 17 subfamily A member 1)
- DBN1 (drebrin 1)
- ELAVL4 (ELAV like RNA binding protein 4)
- FGFR1 (fibroblast growth factor receptor 1)
- MTOR (mechanistic target of rapamycin kinase)
- GDNF (glial cell derived neurotrophic factor)
- GFRA1 (GDNF family receptor alpha 1)
- GFRA3 (GDNF family receptor alpha 3)
- GRIN1 (glutamate ionotropic receptor NMDA type subunit 1)
- GRIN2B (glutamate ionotropic receptor NMDA type subunit 2B)
- GSK3B (glycogen synthase kinase 3 beta)
- NRG1 (neuregulin 1)
- HMGB1 (high mobility group box 1)
- HMOX1 (heme oxygenase 1)
- HSD3B1 (hydroxy-delta-5-steroid dehydrogenase, 3 beta- and steroid delta-isomerase 1)
- ICAM1 (intercellular adhesion molecule 1)
- IL1B (interleukin 1 beta)
- IL6 (interleukin 6)
- IL6R (interleukin 6 receptor)
- IL10 (interleukin 10)
- KARS1 (lysyl-tRNA synthetase 1)
- KCNC4 (potassium voltage-gated channel subfamily C member 4)
- KCNJ8 (potassium inwardly rectifying channel subfamily J member 8)
- KCNJ11 (potassium inwardly rectifying channel subfamily J member 11)
- LAMP2 (lysosome associated membrane protein 2)
- RPSA (ribosomal protein SA)
- LRP1 (LDL receptor related protein 1)
- MAG (myelin associated glycoprotein)
- MAP2 (microtubule associated protein 2)
- MC4R (melanocortin 4 receptor)
- MMP9 (matrix metallopeptidase 9)
- MPZ (myelin protein zero)
- MYH4 (myosin heavy chain 4)
- NEFM (neurofilament medium chain)
- NEFH (neurofilament heavy chain)
- NEFL (neurofilament light chain)
- NF1 (neurofibromin 1)
- NFKBIA (NFKB inhibitor alpha)
- NGFR (nerve growth factor receptor)
- NTS (neurotensin)
- OPRL1 (opioid related nociceptin receptor 1)
- SERPINE1 (serpin family E member 1)
- REG3A (regenerating family member 3 alpha)
- PCNA (proliferating cell nuclear antigen)
- PCSK5 (proprotein convertase subtilisin/kexin type 5)
- PDGFRA (platelet derived growth factor receptor alpha)
- PDGFRB (platelet derived growth factor receptor beta)
- PLAT (plasminogen activator, tissue type)
- PLAU (plasminogen activator, urokinase)
- PMP22 (peripheral myelin protein 22)
- PTAFR (platelet activating factor receptor)
- PTN (pleiotrophin)
- QARS1 (glutaminyl-tRNA synthetase 1)
- RAN (RAN, member RAS oncogene family)
- RANBP1 (RAN binding protein 1)
- RANGAP1 (Ran GTPase activating protein 1)
- SCN10A (sodium voltage-gated channel alpha subunit 10)
- CCL5 (C-C motif chemokine ligand 5)
- SOD1 (superoxide dismutase 1)
- ABCC8 (ATP binding cassette subfamily C member 8)
- TLR4 (toll like receptor 4)
- TNF (tumor necrosis factor)
- TNFRSF1A (TNF receptor superfamily member 1A)
- TNFRSF1B (TNF receptor superfamily member 1B)
- FUBP1 (far upstream element binding protein 1)
- CACNA1I (calcium voltage-gated channel subunit alpha1 I)
- CACNA1H (calcium voltage-gated channel subunit alpha1 H)
- AKAP12 (A-kinase anchoring protein 12)
- NOS1AP (nitric oxide synthase 1 adaptor protein)
- ABCC9 (ATP binding cassette subfamily C member 9)
- PPARGC1A (PPARG coactivator 1 alpha)
- HRH3 (histamine receptor H3)
- SNW1 (SNW domain containing 1)
- RCHY1 (ring finger and CHY zinc finger domain containing 1)
- CRCP (CGRP receptor component)
- NLGN3 (neuroligin 3)
- RGMA (repulsive guidance molecule BMP co-receptor a)
- SLC17A7 (solute carrier family 17 member 7)
- NLGN2 (neuroligin 2)
- NMNAT1 (nicotinamide nucleotide adenylyltransferase 1)
- JAM3 (junctional adhesion molecule 3)
- SLC17A8 (solute carrier family 17 member 8)
- AMIGO3 (adhesion molecule with Ig like domain 3)
- MIR96 (microRNA 96)
- MIR381 (microRNA 381)
- CASP12 (caspase 12 (gene/pseudogene))

Score below 0.1, mostly text-mined (2):
ITGAL, ITGB2
